Kinase: MAP3K5 (mitogen-activated protein kinase kinase kinase 5)
Species: Homo sapiens
Database: KEA3, HIPPIE library
Content: binding partners from HIPPIE

Interacting proteins (122):
ERN1, YWHAZ, APP, TXN2, EP300, BIRC2, PIK3R1, MAP2K4, FBF1, PSMC5, DAB2IP, PSMC2, SNU13, GSTP1, SFN, NEDD4, ZNF622, CDK4, CCND2, SOD1, NACC1, PARK7, GNA12, CAMK2B, TERT,
RIPK1, MYC, APOBEC3G, PRKAA2, HSPA4, AURKA, GLIS2, MAP2K6, RAF1, TRAF5, ALK, CIB1, PSMC3, ATAD3A, TRAF3, ARRB1, GSTM1, NF2, MAP3K7, RB1CC1, EGLN3, STUB1, STK11, FBXW11, MAPT,
ARRB2, MAP3K2, BIRC3, TNFSF13B, USP9X, PPP5C, FZR1, EIF2AK2, TEAD2, DYRK1A, FGFR4, MBP, YWHAG, CASP8, MCRS1, MAP3K6, MAP2K3, IGF1R, SOCS3, AKT2, GAPDH, HSP90AA1, MAP2K7, YWHAH, GLRX,
MAP3K3, DBF4, SOCS1, CDKN1A, BID, GEMIN5, AKT1, NEDD4L, TULP3, SNRPN, FAS, JAK2, TRAF1, TRAF2, YWHAB, DAXX, IL10RB, GADD45B, BTRC, TNFRSF1A, DMD, CREBBP, MAPK8IP3, HSP90AB1, MAP3K5,
PPP3R1, TNNT2, EIF5A2, FADD, PRKAB2, PGAM5, TPD52L2, PTPN11, GNA13, PSMC1, TNFAIP3, TRAF6, YWHAQ, CDK6, TPD52L1, SIAH1, LATS2, PDCD6, QARS1, DUSP19, TXN, CDC25A
